Gene list: regulation of cell development (GO:0060284)
Species: Caenorhabditis elegans
Database: WormEnrichr library GO Biological Process AutoRIF Predicted zscore
Set type: genes predicted for the term from their co-expression with genes already linked to it

Genes (200):
top-2, osm-3, Y55B1AR.2, efn-4, unc-26, trr-1, znf-236, mel-28, ints-2, mab-20, mtm-3, nrps-1, D1044.6, smc-3, egl-27, pqn-20, fubl-1, wdr-20, let-526, unc-73, sop-3, atm-1, zoo-1, miz-1, F47G4.4,
lat-1, npp-3, nlr-1, hmr-1, ssl-1, bltp-2, taf-2, coh-1, apc-17, vps-15, par-3, cbp-1, zfh-2, C32D5.10, K10C3.4, syg-1, arid-1, Y54G2A.26, dpy-21, jip-1, ppm-1.D, plx-1, phkb-1, Y53G8AL.1, gls-1,
tftc-1, set-16, unc-40, spc-1, rbc-2, magi-1, mtm-10, npp-8, mcd-1, mask-1, B0511.12, pqn-65, gpb-1, kin-4, ZK688.5, daf-19, rin-1, hsf-1, hmp-2, picd-1, vab-1, rpi-2, Y64G10A.7, sam-10, zyg-9,
ama-1, T04C9.1, pqn-59, zfp-1, snrp-200, pcf-11, ZK287.1, pis-1, unc-71, unc-2, csk-1, trpp-9, ehs-1, rga-4, jmjd-2, lin-59, reps-1, T11G6.5, Y48G1C.8, snx-14, F07C6.4, dhhc-8, hecd-1, dock-11, scc-3,
rig-4, rict-1, lst-6, set-9, pqn-41, tol-1, bris-1, ptp-3, hrpu-1, unc-70, mep-1, pole-1, npp-7, mig-38, fmil-1, set-19, sup-17, cls-3, pac-1, T10D4.6, ubr-5, pdzd-8, dcap-2, grk-1, syd-1,
daf-1, plx-2, gex-3, pqn-87, M01B12.4, Y43F8C.3, rsa-2, W03G11.4, mrck-1, fzr-1, snf-6, viln-1, wnk-1, pxf-1, unc-33, ceh-44, F41H10.3, rga-9, sel-5, cip-2A, nhl-2, mapk-15, lin-36, lin-13, ced-5,
Y50D7A.8, spat-3, pifk-1A, sur-2, mtm-6, Y73F8A.5, vps-50, atg-9, pqn-15, unc-34, K09F5.6, dip-2, lim-4, mel-11, osm-1, tsct-2, cnk-1, pqe-1, xpo-1, taf-6.2, maco-1, dyn-1, attf-3, B0198.3, jac-1,
unc-16, zag-1, F23H11.2, let-765, R04E5.8, fnip-2, mbk-2, sax-7, ing-3, set-26, M02E1.1, let-711, T28B11.1, ten-1, eel-1, Y39G10AR.11, gogo-1, Y79H2A.3, Y106G6G.2, Y75B8A.13, T24B8.7, C50F2.2, dgk-4, klp-19, cam-1
